Organism: Mus musculus
Source: miEAA, miRTarBase mature

microRNAs (7):
- mmu-miR-466l-5p
- mmu-miR-292a-5p
- mmu-miR-466d-5p
- mmu-miR-21a-5p
- mmu-miR-466k
- mmu-miR-466i-5p
- mmu-miR-290a-5p

microRNA set: Pdcd4
